# CEBPG (CCAAT enhancer binding protein gamma) (part 4 of 4)

Organism: Homo sapiens
Source: UniBind robust binding sites
Method: ChIP-seq peaks with a well-placed motif match, within 1000 bases of a transcription start site; from most of the collection's experiments

Genes with a site, most supported first, continued:
BLCAP, ENSG00000228234, LOC100287792, VSTM2L, LBP, AL391095.3, ARHGAP40, SNHG35, ZHX3, NEFHP2, RNU6-1251P, ENSG00000277611, ENSG00000215467, GDAP1L1, R3HDML, ENSG00000226243, ADA, PI3, PIGT, UBE2C, AL008726.1, ZNF335, NCOA5, ZNF334, SLC13A3,
LOC100131496, ENSG00000289895, RNU6-497P, ZFAS1, SNORD12C, SNORD12B, ENSG00000274760, ENSG00000277967, B4GALT5, RNU6-919P, SPATA2, KRT18P4, SNAI1, ENSG00000231265, RIPOR3-AS1, ADNP-AS1, RPL29P35, ENSG00000275958, ENSG00000234821, ENSG00000259723, ZNF217, ENSG00000287886, CYP24A1, RTF2, MIR4325,
CTCFL, ENSG00000270411, STX16, NELFCD, ENSG00000285091, TUBB1, AL389889.2, LOC105372705, PSMA7, SS18L1, RPS21, RPS21-DT, MIR1-1HG, ENSG00000273812, ENSG00000289634, OGFR, OGFR-AS1, TCFL5, ENSG00000236527, YTHDF1, SLC2A4RG, ZNF512B, LINC01667, AP001464.1, ABCC13,
SAMSN1, SAMSN1-AS1, ASMER1, USP25, RNU6-426P, ENSG00000226580, BTG3-AS1, AL157359.1, GABPA, AP001442.1, RWDD2B, KRTAP19-7, KRTAP20-1, AP000265.1, MIS18A-AS1, MRAP, ENSG00000238220, IFNGR2, ENSG00000289939, ENSG00000237945, ATP5PO, LOC124905013, LINC00160, ENSG00000159216, DOP1B,
MORC3, AP000692.1, CLDN14, KCNJ6, DSCR4, DSCR8, ETS2, ENSG00000235888, GET1, ENSG00000227406, BACE2, MIR3197, MX1, LINC00112, LINC00479, RIPK4, ENSG00000289513, C2CD2, ZBTB21, WDR4, HSF2BP, RRP1B, ENSG00000226543, ENSG00000289546, RNU6-859P,
PFKL, CFAP410, AP001062.2, ENSG00000274225, ENSG00000236382, ITGB2, POFUT2, ENSG00000223768, LINC00316, ENSG00000288885, PCNT, S100B, ENSG00000237835, ENSG00000253691, IGKV3OR22-2, ADA2, BCL2L13, LINC00528, AC016026.2, FAM247B, AC004471.1, ENSG00000260924, ENSG00000289481, TXNRD2, COMT,
DGCR8, RNU6-225P, AC007731.3, CRKL, THAP7, THAP7-AS1, BCRP2, LOC107985532, MIR301B, ENSG00000284630, YPEL1, PPM1F, ENSG00000275361, ENSG00000233720, ENSG00000227710, IGLV11-55, AC245060.5, ENSG00000272779, ZNF280B, ENSG00000274381, IGLV3-10, IGLV3-7, ENSG00000226420, ENSG00000234928, GUSBP11,
CHCHD10, SLC2A11, AP000350.5, MIF, ENSG00000218537, DDT, ENSG00000290199, GGT5, SPECC1L, SPECC1L-ADORA2A, LRRC75B, BCRP3, ENSG00000284233, LHFPL7, KIAA1671, GRK3, GRK3-AS1, ENSG00000231933, PITPNB, TTC28-AS1, ENSG00000277460, TTC28, Z93930.3, Z93930.2, ZNRF3,
KREMEN1, LOC105372988, OSM, ENSG00000289888, SEC14L4, SEC14L6, ENSG00000225774, GAL3ST1, PES1, RNF185, MIR3928, RNU6-1128P, DRG1, AL096701.3, SFI1, DEPDC5, ENSG00000285404, AL008719.1, BPIFC, Z73495.1, HMOX1, ENSG00000288777, RBFOX2, Z95114.4, ENSG00000229088,
EIF3D, MPST, SSTR3, EIF3L, MIR659, RNU6-900P, PLA2G6, TMEM184B, CSNK1E, ENSG00000291015, ENSG00000228620, ENSG00000286144, DDX17, APOBEC3F, CBX7, PDGFB, RPL3, SNORD43, MIEF1, MIURF, CACNA1I, GRAP2, TNRC6B, ENSG00000261202, MRTFA,
RPL4P6, MIR4766, SLC25A17, TEF, PHF5A, ACO2, SMDT1, ENSG00000227370, NDUFA6-DT, ATP5MGL, ARFGAP3, SAMM50, ENSG00000224856, KIAA0930, AL008718.2, Z95331.1, ENSG00000197182, CDPF1, ENSG00000289858, TTC38, GTSE1-DT, TBC1D22A, TRCR1, ENSG00000232897, MIR6821,
MLC1, AL034546.1, MIOX, NCAPH2, LMF2, TYMP, RABL2B, ENSG00000288831, IL5RA, SSUH2, ENSG00000291007, RAD18, THUMPD3-AS1, CPNE9, AC022382.2, CIDEC, EMC3, ENSG00000291224, CIDECP1, FANCD2, ENSG00000291078, VHL, IRAK2, ATP2B2, PPARG,
ENSG00000228242, ENSG00000290044, MRPS25, RPS24P10, CAPN7, HACL1, BTD, ANKRD28, MIR563, AC090953.2, TBC1D5, RAB5A, EFHB, PP2D1, ENSG00000229468, ZNF385D-AS1, RNU1-96P, EOMES, LINC01985, KLHL25P1, LOC124900559, DYNC1LI1, POLE4P1, CNOT10, RN7SL296P,
FBXL2, LOC124909362, UBP1, LINC01811, AC018359.1, AC007483.1, AC097359.3, CTDSPL, ENSG00000290076, PLCD1, ACAA1, XYLB, AC092053.6, RPSA, ENSG00000252409, ULK4, SS18L2, ZBTB47, ENSG00000230084, CCDC13-AS1, AC099329.1, ZNF852, ZKSCAN7, ENSG00000186448, ENSG00000233509,
ZNF501, TMEM42, MIR564, TGM4, ZDHHC3, CCR2, RTP3, SETD2, ELP6, DHX30, CDC25A, ENSG00000289043, CELSR3, ENSG00000228350, IP6K2, PRKAR2A, PRKAR2A-AS1, WDR6, NDUFAF3, DALRD3, MIR425, MIR191, QARS1, GPX1, NICN1,
ENSG00000283189, RNF123, MST1, UBA7, RBM6, GNAT1, GNAI2, U73169.1, SEMA3B, ENSG00000232352, MIR6872, HYAL1, TUSC2, ZMYND10, RNA5SP131, TEX264, LOC124906237, PCBP4, DUSP7, ENSG00000280003, TLR9, WDR82, TNNC1, UQCC5, GNL3,
GLT8D1, SPCS1, ITIH3, ENSG00000243696, MUSTN1, RFT1, AC097015.1, SLMAP, AC137936.1, ENSG00000283511, RPP14, HTD2, PTPRG, RNU2-10P, C3orf49, LINC00994, LRIG1, KBTBD8, AC114401.1, FRMD4B, MITF, ENSG00000240156, MIR1284, ENSG00000270562, MTCO3P47,
ENSG00000242741, FAM86DP, LINC02018, AC108752.1, CADM2, LOC102723364, PROS1, AC110491.1, CLDND1, CLDND1-AS1, CPOX, ST3GAL6, ENSG00000239445, COL8A1, ENSG00000184220, TMEM30CP, ENSG00000243974, TRMT10C, ALCAM, MTND3P6, MTCO3P35, MTATP6P22, ENSG00000239828, BBX, LINC01215,
IFT57, MYH15, LOC124906382, CD96, PHLDB2, SLC9C1, LOC105374041, CD200R1P1, GTPBP8, AC074044.1, RMP64, NEPRO-AS1, USF3, ENSG00000239280, ATP6V1A, GRAMD1C, ENSG00000241295, ZBTB20, ENSG00000244157, B4GALT4, CD80, RPL10P7, ENSG00000288662, FSTL1, ENSG00000240774,
NDUFB4, HGD, RNU4-62P, RN7SL172P, GOLGB1, SLC15A2, CD86, KPNA1, LOC107984000, MYLK, CCDC14, AC022336.2, UMPS, ENSG00000288713, ENSG00000229048, ZNF148, ENSG00000289324, ENSG00000239804, FAM86JP, LOC105374088, UROC1, TPRA1, ENSG00000239405, RN7SL698P, ENSG00000290241,
AC108673.2, ENSG00000289351, COPG1, HMCES, AC137695.3, H1-10, ENSG00000248916, H1-8, TMCC1, TRH, PIK3R4, NUDT16-DT, NUDT16, MRPL3, LOC105374114, CPNE4, UBA5, NPHP3, NPHP3-AS1, NPHP3-ACAD11, BFSP2-AS1, ENSG00000201827, TOPBP1, ENSG00000291042, TF,
SRPRB, AC080128.2, SLCO2A1, ENSG00000214289, MSL2, PCCB, STAG1, DBR1, ENSG00000174715, PIK3CB, FOXL2, FOXL2NB, COPB2, COPB2-DT, AC010181.2, LRRC78P, ATP1B3, ENSG00000242390, TRPC1, U2SURP-AS1, PLOD2, RNU6-505P, AGTR1, ENSG00000241627, CP,
TM4SF1, TM4SF1-AS1, WWTR1-AS1, WWTR1, ENSG00000239351, PFN2, TSC22D2, EIF2A, ENSG00000244668, GPR171, AADACL2, AADACP1, AADAC, LOC102724289, P2RY1, AC073359.2, LOC105374171, RPL7AP24, GMPS, TIPARP, LEKR1, LINC00881, ENSG00000289409, RSRC1, MFSD1,
SCARNA7, MTND4LP10, ENSG00000242178, AC026353.1, GOLIM4, MYNN, AC073288.2, PLD1, TMEM212, ECT2, AC104640.1, MIR7977, LINC02015, AC007953.1, AC110992.1, ENSG00000237978, ZMAT3, PIK3CA, PIK3CA-DT, KCNMB3, ZNF639, USP13, ENSG00000241946, AC125613.1, RPSAP31,
ENSG00000283765, MIR1224, EIF4G1, THPO, ENSG00000289500, ENSG00000288576, ENSG00000229704, MAP3K13, IGF2BP2-AS1, MIR548AQ, ETV5, LINC02052, AHSG, HRG, KNG1, ENSG00000226652, RTP1, ENSG00000280270, AC092941.2, AC022498.1, MIR28, IL1RAP, OPA1, EEF1A1P23, LINC02037,
CPN2, ATP13A3, ENSG00000271483, XXYLT1-AS2, RN7SL36P, LOC124909475, APOD, LINC00885, ENSG00000289219, RNF168, NAA50P2, PIGX, CEP19, NCBP2-AS1, ENSG00000233487, MIR4797, ENSG00000286870, ENSG00000290937, AC253576.2, MYL5, AC139887.1, IDUA, SLC26A1, FGFRL1, ENSG00000273179,
SPON2, CTBP1, CTBP1-DT, MAEA, TACC3, TMEM129, RNF4, HTT, ENSG00000250940, LYAR, STX18, STX18-AS1, EVC2, EVC, WFS1, MRFAP1L2, LINC02482, TADA2B, ENSG00000271057, SLC2A9-AS1, SLC2A9, AC007370.1, NKX3-2, BOD1L1, MIR5091,
ENSG00000250634, ENSG00000199420, ZBED11, ENSG00000288606, CLRN2, LCORL, ENSG00000250039, GBA3, ATP5MGP3, PI4K2B, LOC124900916, SLC34A2, STIM2, STIM2-AS1, PGCKA1, ENSG00000279386, ENSG00000280015, KLF3, TLR1, KLB, UGDH, RBM47, NSUN7, ATP8A1, ENSG00000250863,
LINC02475, GNPDA2, ATP10D, ENSG00000286294, NIPAL1, CNGA1, RNU6-838P, TEC, OCIAD1, LNX1, CHIC2, ENSG00000272969, SRP72, ENSG00000289393, REST, RPS26P24, AC013724.1, LINC02496, CENPC, LOC100422188, YTHDC1, UGT2B15, UGT2B10, ENSG00000248547, ENSG00000249985,
AC021146.12, UGT2A3, ENSG00000251685, LOC100422020, UGT2B7, LOC642474, UGT2B11-AS1, UGT2B11, ENSG00000249763, ENSG00000250612, ENSG00000215110, ENSG00000249956, UGT2B4, UGT2A3P7, ODAM, ENAM-AS1, RUFY3, RNU6-784P, AC009570.1, GRSF1, NPFFR2, RNU4ATAC9P, LINC02499, PPBPP1, G3BP2,
USO1, PPEF2, CXCL11, AC034139.1, RPL7P17, FTLP9, MRPL1, ANTXR2, PRKG2, SEC31A, RNU6-615P, COPS4, GPAT3, ENSG00000250546, MAPK10, ENSG00000250202, LOC100419572, RN7SL681P, ENSG00000249262, DMP1-AS1, ABCG2, RPL31P24, GPRIN3, AC004054.1, RACK1P3,
STPG2, METAP1, ADH4, ENSG00000249065, ADH6, DAPP1, DYNLL1P6, CISD2, ENSG00000249283, BDH2, AC004053.1, TET2, TBCK, AIMP1, PAPSS1, CYP2U1-AS1, SEC24B, CFI, ENSG00000285330, ZNF969P, AC139718.2, ZGRF1, ENSG00000250500, CAMK2D, AC093765.4,
HAVCR1P2, RPSAP35, SNHG8, SNORA24, ENSG00000291201, ARLN, LINC01365, LINC01091, TECRP2, ANKRD50, MFSD8, ABHD18, PGRMC2, AC078850.2, LINC02377, LINC00499, NDUFC1, NAA15, MAML3, TBC1D9-AS1, TBC1D9, ENSG00000273472, USP38-DT, ANAPC10, ABCE1,
ENSG00000285713, ENSG00000240992, SMAD1, SMAD1-AS2, LRBA, SH3D19, FHIP1A, LOC102724700, RNU6-1196P, TMEM131L, FGB, FGA, GLRB, AC093817.2, GASK1B, TMEM144, PPID, PSME2P3, AC106872.9, TMEM192, MSMO1, RNY4P17, LINC02275, HMGB2, ENSG00000288728,
MIR4276, NEIL3, LOC112268472, WWC2, CLDN22, CLDN24, ENSG00000213434, AC099343.2, ENSG00000271538, ENSG00000254233, CENPU, ACSL1, ENSG00000286256, UFSP2, CFAP96, SORBS2, TLR3, CYP4V2, F11, ENSG00000250620, ENSG00000271307, AC091849.2, NDUFS6, MRPL36, LOC124901165,
LINC02114, ICE1, ICE1-DT, LINC02236, AC012640.1, ENSG00000271980, CMBL, MARCHF6, DNAH5-AS1, TRIO, OTULIN, OTULIN-DT, ENSG00000272057, RETREG1-AS1, MYO10, AC026785.2, ENSG00000249557, ENSG00000249490, LINC02241, ENSG00000249359, AC114930.1, ENSG00000245662, PURPL, RNU6-909P, AC026433.1,
RPL9P17, GOLPH3, ENSG00000272086, C1QTNF3-AMACR, BRIX1, PRLR, SPEF2, SKP2, LMBRD2, NUP155, ENSG00000248461, EGFLAM-AS1, OSMR, ENSG00000249740, LINC02104, ENSG00000289540, CARD6, OXCT1, ENSG00000286656, ENSG00000289206, ENSG00000177738, ENSG00000251131, ANXA2R, AC025171.4, ZBTB35,
EEF1A1P19, C5orf34, AC114956.1, PAIP1, NNT, AC091860.2, PELO, ITGA1, ENSG00000287367, PLPP1, IL31RA, ANKRD55-AS1, RNU6-299P, SETD9, AC008937.1, PDE4D, PDE4D-AS1, PART1, ENSG00000275634, ERCC8, NDUFAF2, LINC02057, ENSG00000251682, RPL35AP14, HTR1A,
SREK1IP1, CWC27, CENPK, PPWD1, TRIM23, TRAPPC13, SHLD3, MAST4, LOC359819, EEF1B2P2, RNU6-1232P, ENSG00000249352, KGD4, ENSG00000213830, LOC101928924, RN7SL153P, HEXB, NSA2, GFM2, ENSG00000271714, RPL27AP5, ANKRD31, ENSG00000242198, RNA5SP186, ENSG00000250574,
AGGF1, ENSG00000285000, ENSG00000249372, SCAMP1-AS1, ENSG00000254310, HOMER1, TENT2, ENSG00000251675, LOC124900204, AC008434.1, ACOT12, ATG10, RPS23, ENSG00000205464, AC008885.2, XRCC4, TMEM167A, AC016550.2, COX7C, RPL10AP9, CCNH, ENSG00000285190, MEF2C-AS1, POLR3G, MBLAC2,
AC123595.1, AC123595.2, LUCAT1, ARRDC3, CCT7P2, ENSG00000251361, ENSG00000287180, ARB2A, ARB2A-DT, MCTP1, RFESD, GGCTP1, MIR583, ENSG00000251513, RIOK2, AC008883.3, AC008883.1, RGMB, ENSG00000273957, PAM, ENSG00000251026, PJA2, ENSG00000248867, WDR36, AC008572.1,
RN7SKP57, APC, YTHDC2, ENSG00000250472, AK3P4, TMED7, TMED7-TICAM2, SEMA6A, SEMA6A-AS1, SEMA6A-AS2, LOC107986375, DTWD2, ENSG00000249494, SRFBP1, SNCAIP-AS3, AC008669.1, SNX24, ENSG00000248752, ISOC1, RAPGEF6, LINC02863, RAD50, IL13, ENSG00000230612, GDF9,
UQCRQ, ZCCHC10, ENSG00000248245, ENSG00000280104, PPP2CA, MIR3661, ENSG00000270177, ENSG00000272772, XTBD1, SAR1B, PITX1, PITX1-AS1, ENSG00000164616, LECT2, CTB-1I21.1, ENSG00000287067, AC106791.2, PKD2L2, ENSG00000250159, SNORA74A, MATR3, SPATA24, UBE2D2, AC008438.2, CD14,
TMCO6, NDUFA2, HARS2, HARS1, VTRNA1-3, PCDHA5, PCDHA7, PCDHA8, PCDHA11, PCDHB2, PCDHB8, ENSG00000279472, AC244517.4, PCDHB13, PCDHGA2, DIAPH1, RELL2, HDAC3, PCDH1, RNF14, ARHGAP26, ENSG00000249881, KCTD16, ENSG00000213488, PRELID2,
RBM27, RBM27-POU4F3, C5orf46, SPINK14, FBXO38, SH3TC2, SH3TC2-DT, ABLIM3, MIR145, CSNK1A1, HMGXB3, TIGD6, CD74, ENSG00000286331, ENSG00000253852, SMIM3, RN7SKP232, CLMAT3, GALNT10, MRPL22, HAVCR1, HAVCR2, MED7, CYFIP2, SOX30,
AC091979.2, SLU7, MIR3142, LINC02159, HMMR, NUDCD2, FBLL1, MIR378E, SH3PXD2B, ENSG00000288737, ATP6V0E1, RNA5SP200, STC2, ENSG00000253968, ENSG00000253428, CPEB4, ENSG00000289085, LINC01411, AC091393.2, CPLX2, KIAA1191, ENSG00000280139, RN7SL684P, CDHR2, UIMC1,
FGFR4, NSD1, RPL21P60, F12, FAM153CP, ZNF354B, ENSG00000253520, RUFY1, MGAT4B, ENSG00000278965, RNU1-17P, ENSG00000280161, LINC00847, HEIH, FOXQ1, FOXF2, MIR6720, MIR4645, ENSG00000230438, SERPINB6, ENSG00000229282, AL031963.1, TUBB2A, TUBB2B, ENSG00000288840,
PSMG4, ENSG00000216657, RNA5SP202, ENSG00000216360, DSP-AS1, EEF1E1, LOC105374910, ENSG00000265818, AL138885.2, AL138885.3, GCNT2, PAK1IP1, C6orf52, SMIM13, AL445430.2, LOC101928253, PHACTR1, MCUR1-AS1, RNU7-133P, JARID2-AS1, ENSG00000232947, MYLIP, ENSG00000217078, ATXN1, ENSG00000229931,
ENSG00000289863, FAM8A1, KIF13A, RNF144B, RPL21P61, ENSG00000289981, SOX4, ENSG00000289368, DCDC2, KAAG1, GPLD1, TDP2, ACOT13, ARMH2, ENSG00000282804, AL160400.1, CMAHP, SLC17A1, U91328.3, H4C3, H1-4, H3C4, H4C5, H4C6, H2AC10P,
H2BC10, ENSG00000290789, H4C8, ENSG00000289447, BTN2A3P, VN1R13P, H3C10, H2AC14, H4C11, H3C12, OR1F12P, ZSCAN16, ENSG00000226314, ENSG00000289467, GPX5, SCAND3, SCAND3-AS1, COX8CP1, RN7SL471P, OR2N1P, RPS17P1, ENSG00000289203, ENSG00000235238, MCCD1P1, HLA-K,
ENSG00000227262, HLA-A, HLA-J, POLR1H, POLR1HASP, ENSG00000278773, RNF39, TRIM31, LOC124900227, TRIM15, TRIM39, TRIM39-RPP21, C6orf136, ENSG00000256851, ENSG00000227198, CSNK2B, GPANK1, CLIC1, HSPA1A, HSPA1L, ENSG00000289637, SNORD48, SNHG32, SNORD52, C2,
ENSG00000244255, ATF6B, FKBPL, ENSG00000196301, HLA-DOB, PSMB8-AS1, PSMB8, PSMB9, TAP1, HLA-DMA, ENSG00000248993, BRD2, AL645941.3, ENSG00000237398, RNY4P10, PFDN6, WDR46, MIR6834, PHF1, SYNGAP1, ENSG00000204188, UQCC2, HMGA1, ENSG00000288879, SMIM29,
SMIM29-AS1, ILRUN-AS1, TCP11, ZNF76, DEF6, LOC124900228, AL033519.5, PNPLA1, CMTR1, ZFAND3-DT, UNC5CL, TREM2, TREML4, LINC01276, TOMM6, C6orf132, CIMIP3, GUCA1ANB-GUCA1A, MRPS10, BICRAL, ENSG00000231113, GNMT, PEX6, PPP2R5D, PPP2R5D-DT,
RRP36, AL136304.1, CUL9, DNPH1, AL109615.4, SPATS1, SUPT3H, RUNX2, ENSG00000271857, CD2AP, ENSG00000270761, PTCHD4, AL353138.1, ENSG00000290804, IL17F, ENSG00000218363, TMEM14A, GSTA2, GCM1, RPL31P28, ENSG00000218261, GCLC, KILH, LINC01564, KLHL31,
TINAG, BAG2, ENSG00000226803, ENSG00000262651, RPL9P18, SCAT8, AL606923.2, ENSG00000237643, FAM135A, SDHAF4, SLC25A6P6, B3GAT2, ENSG00000218732, LOC100422453, EIF3EP1, RPL26P20, IRAK1BP1, LCA5, AL391840.3, ENSG00000261970, SH3BGRL2, LAP3P1, DOP1A, ENSG00000218730, AL157378.1,
UFL1, ENSG00000233797, MIR2113HG, ENSG00000220505, AL590727.1, FAXC, PNISR, ENSG00000228506, TSTD3P, ENSG00000213177, LIN28B, LIN28B-AS1, ENSG00000290011, PRDM1, ENSG00000289020, RNU6-1299P, SOBP, SCML4, ENSG00000287044, FOXO3, Z95118.2, ARMC2, SESN1, RNU6-653P, CEP57L1,
SMPD2, PPIL6, GPR6, SNORA40C, GTF3C6, RPF2, SLC60A2, SLC60A2-DT, ENSG00000220506, TRAF3IP2, RFPL4B, LINC02518, ENSG00000228624, NT5DC1, LOC124901385, DSE, TSPYL4, NUS1, ENSG00000289372, PLN, CEP85L, ASF1A, MAN1A1, AL078600.1, ENSG00000218180,
PKIB, HDDC2, NCOA7-AS1, ECHDC1, LOC100287856, KIAA0408, AL034349.1, RPL21P64, EPB41L2, ENSG00000289262, ENSG00000200895, ENSG00000219532, VNN1, RPS12, SLC18B1, SNORA33, Z84486.1, LINC03002, LOC124901407, MTFR2, AL135902.2, ENSG00000220412, LINC02539, NHSL1, HECA,
LINC01625, ENSG00000288714, MIR4465, ENSG00000237494, ENSG00000278206, STX11, ENSG00000289850, EPM2A, AL023806.1, ENSG00000289851, SASH1, ENSG00000236591, TAB2, AL133260.2, AL138733.2, RNU6-813P, SYNE1, ENSG00000217372, MTRF1L, IPCEF1, CNKSR3, LOC101928868, ENSG00000288520, TFB1M, TMEM242,
ENSG00000271040, AL627422.2, OSTCP1, AL078604.4, RNU4ATAC18P, WTAP, ACAT2, SOD2-OT1, SOD2, PACRG-AS1, ENSG00000280057, RPS6KA2, MIR3939, CCR6, AL121935.2, LOC102724220, LINC02538, ENSG00000289838, LINC01558, DACT2, PHF10, AL354892.1, AL354892.2, LOC285804, TBP,
SUN1, ADAP1, CYP2W1, CHLSN, INTS1, MAFK, PSMG3, MAD1L1, MIR4648, IQCE, PFDN4P1, RN7SKP130, AC072054.1, AC092428.1, AP5Z1, RPL22P16, ACTB, EIF2AK1, USP42, INTS15, ICA1, ENSG00000229970, ENSG00000244239, AC007128.2, ENSG00000235431,
COXFA4, AC007029.1, PHF14, SCIN, ARL4A, LOC105375168, LOC105375170, LINC02889, SNX13, ENSG00000279048, HDAC9, POLR1F, MACC1, ABCB5, MIR1183, RAPGEF5, ENSG00000234513, NUP42, MALSU1, TRA2A, CCDC126, RNA5SP228, AC003093.1, SPMIP4, LINC03007,
LOC100506236, ENSG00000288962, CBX3, HNRNPA2B1, SKAP2, ENSG00000253552, HOXA5, HOXA10, HOXA10-HOXA9, ENSG00000224322, HIBADH, CPVL, PRR15, ENSG00000223813, MIR550A1, MIR550B1, NOD1, ENSG00000226468, SLC25A5P5, LSM5, RP9P, BBS9, NCAPD2P1, RN7SL132P, NPSR1-AS1,
LOC124901616, AC007349.3, ELMO1, ELMO1-AS1, TRGJP2, VPS41, ENSG00000233854, POU6F2-AS1, LINC01448, HECW1-IT1, RNU6-575P, ENSG00000241057, AC013436.1, PPIA, CCM2, FASTKD4, ENSG00000290107, ENSG00000291208, ENSG00000224547, TNS3, HUS1, IKZF1, FIGNL1, ENSG00000290114, LINC01446,
SEC61G, SEC61G-DT, EGFR-AS1, ENSG00000275875, MRPS17, ZNF736, ENSG00000286456, ZNF107, BNIP3P11, ENSG00000239985, CCT6A3P, VKORC1L1, ASL, AC068533.3, GTF2IP9, LINC00174, LINC03011, ENSG00000275400, KCTD7, ENSG00000284461, LOC100996437, TYW1, RN7SL625P, PMS2P7, STAG3L3,
NSUN5, TRIM50, RN7SL265P, ELN-AS1, RFC2, GTF2I-AS1, ENSG00000277072, ENSG00000289346, ENSG00000290833, GTF2IRD2B, CCL24, POR, MIR4651, TMEM120A, ENSG00000290729, ZP3, CCDC146, ENSG00000214439, ENSG00000291121, CCDC146-AS1, RSBN1L, TMEM60, MAGI2-AS3, LOC101927269, SEMA3C,
ABCB1, RUNDC3B, SRI, STEAP4, ENSG00000228928, ENSG00000105793, ENSG00000280440, CYP51A1, CYP51A1-AS1, GATAD1, TMBIM7P, RNU6-10P, CDK6, VPS50, GNGT1, BET1, PPP1R9A, ENSG00000275834, TAC1, BAIAP2L1, ARPC1A, ENSG00000284292, LOC105375421, ZNF789, ZNF394,
ZBED8L, ENSG00000224448, CYP3A43, LOC124900245, LOC105375423, ZSCAN21, ZNF3, MBLAC1, AC073842.2, RPL7P60, CASTOR3P, AC005071.1, EPHB4, SLC12A9, SLC12A9-AS1, ACHE, RN7SKP54, SERPINE1, MOGAT3, FIS1, ENSG00000232445, PRKRIP1, NFE4, ENSG00000233025, PMPCB,
PSMC2, ENSG00000235354, SLC26A5, EFCAB10-AS1, EFCAB10, NAMPT, ENSG00000290116, DUS4L, COG5, DUS4L-BCAP29, BCAP29, AC004839.2, ENSG00000229626, PNPLA8, DNAJB9, THAP5, EIF3IP1, DOCK4, ZNF277, MTND5P8, ENSG00000180019, ENSG00000223646, FOXP2, ENSG00000279086, ENSG00000275359,
ST7-OT4, ST7-AS1, ENSG00000273571, ENSG00000273596, ENSG00000288635, ENSG00000278482, LINC02476, CPED1, ENSG00000234927, AC006364.1, FAM3C, AASS, ENSG00000234418, FEZF1, FEZF1-AS1, HYAL4, POT1, LOC100420864, ENSG00000292309, MIR129-1, LEP, ENSG00000228700, ENSG00000242588, AC018638.7, TNPO3,
TPI1P2, ENSG00000242162, TSPAN33, UBE2H, ENSG00000244036, ZC3HC1, TMEM209, SSMEM1, MEST, AKR1B1, AKR1B10, CALD1, AGBL3, AC083870.1, ENSG00000290805, CNOT4, RNU6-1154P, MTPN, CREB3L2, CREB3L2-AS1, ENSG00000231931, AKR1D1, ATP6V0A4, TMEM213, ENSG00000271537,
ENSG00000228360, ENSG00000271404, FMC1, FMC1-LUC7L2, ENSG00000241661, MRPS33, DENND11, CLEC5A, TRBV5-5, TAS2R39, ENSG00000270729, ENSG00000214035, CNTNAP2, RNY4, RNY3, ZNF398, ZNF862, REPIN1, LOC728743, WDR86, WDR86-AS1, PAXIP1, PAXIP1-DT, NOM1, UBE3C,
AC006003.1, ENSG00000233038, ENSG00000289418, LINC01022, MIR5707, ENSG00000223508, FBXO25, AC129915.3, ENSG00000222589, ANGPT2, AGPAT5, ENSG00000249898, PRAG1, TNKS, GATA4, FDFT1, ENSG00000255122, MIR3926-1, MIR3926-2, AC011586.1, SLC7A2-IT1, MIR548V, AC027117.1, ENSG00000245281, AC124242.3,
CSGALNACT1, INTS10, LINC03023, AC103719.1, NPM2, DMTN, REEP4, ENSG00000254064, PIWIL2, PDLIM2, ENSG00000248235, BIN3, RHOBTB2, LOC254896, ENSG00000284956, TNFRSF10A, TNFRSF10A-DT, AC100861.2, AC023202.1, ENSG00000253535, ENSG00000287185, KCTD9, CDCA2, PPP2R2A, SDAD1P1,
AC011726.3, DPYSL2, PNMA2, ADRA1A, CLU, MIR6843, ZNF395, AC025871.2, FBXO16, EXTL3, EXTL3-AS1, INTS9, ENSG00000259196, ENSG00000288735, ENSG00000254086, MIR3148, LEPROTL1, ENSG00000289334, MBOAT4, AC090820.2, TUBBP1, PPIAP84, RNU6-663P, RNF122, AF279873.3,
ENSG00000254344, AC124067.4, AC137579.2, AC137579.1, ERLIN2, LOC102723701, RAB11FIP1, ASH2L, RNU6-323P, PLPP5, AC087623.3, LINC03042, AC069120.1, TACC1, PLEKHA2, ADAM5, ENSG00000253233, IDO1, ENSG00000289853, AC104393.1, POLB, SLC20A2, SMIM19, AC103843.1, AC024451.4,
ENSG00000253843, RNA5SP531, SNAI2, ENSG00000288761, AC064807.2, RB1CC1, ENSG00000288818, ENSG00000244159, TCEA1, CHCHD7, SDR16C6P, ENSG00000253821, AC104051.1, UBXN2B, CA8, CHD7, ENSG00000253711, MIR4470, ENSG00000285971, PDE7A, ENSG00000272192, AC084082.1, ADHFE1, ENSG00000285791, AC009879.4,
VCPIP1, SGK3, ENSG00000245910, SBSPON, RDH10, RPL7, AC111149.2, AC111149.1, ELOC, CASC9, HNF4G, ZFHX4, ENSG00000253952, AC062004.1, ENSG00000261618, MRPS28, RNU6-1213P, ENSG00000254181, SNX16, LINC02235, LRRCC1, E2F5, CALB1, ENSG00000253394, AC087439.1,
TMEM67, RPL34P18, FSBP, VIRMA, VIRMA-DT, CFAP418-AS1, AC012339.1, MATN2, RNU6-914P, AP000424.2, ANKRD46, ENSG00000289284, PABPC1, AP001330.4, LINC02845, AP002907.1, UBR5, ATP6V1C1, AP003550.1, MTCO2P4, AC025370.1, CTHRC1, AC012213.4, ENSG00000254644, DCSTAMP,
LINC03084, ZFPM2, OXR1, ANGPT1, EMC2, PKHD1L1, EBAG9, ENSG00000248050, SNTB1, ENSG00000272502, LOC124902081, ZHX2, AC016405.2, ENSG00000272384, AC104316.2, C8orf76, AC090753.1, TMEM65, NDUFB9, TATDN1, LINC00964, LOC105375743, SQLE, SQLE-DT, LINC02964,
LRATD2, ENSG00000253438, CCAT2, RNVU1-32, RNU4-25P, ENSG00000278275, MIR1206, RPL21P78, ZFAT, LOC105375781, TRAPPC9, PTK2, AC011676.4, ENSG00000253971, ENSG00000181135, PUF60, AC234917.1, KIFC2, TMEM276-ZFTRAF1, TMEM276, RN7SL395P, RPL8, MIR6850, C8orf33, KANK1,
RN7SL592P, PUM3, ENSG00000289552, PLPP6, RCL1, CD274, RPS3AP54, RN7SL123P, LINC02851, KDM4C, ACTG1P14, NFIB-AS1, ENSG00000291185, BNC2-AS1, SCARNA8, RPS6, MLLT3, TUBB8P1, ACO1, TZMP1, TOPORS, ENSG00000288684, SUGT1P1, DCAF12, RNA5SP282,
SPMIP6, ENSG00000230729, RPP25L, DCTN3, ATOSB, CCDC107, RMRP, CREB3, TLN1, MIR6853, HRCT1, GNE, ENSG00000215283, RNF38, ENSG00000187988, RPL21P83, AL513165.1, TOMM5, ENSG00000256966, ENSG00000223716, ENSG00000180071, ENSG00000204860, ENSG00000237557, MIR1299, RNU6-599P,
ENSG00000284471, LOC105379444, LINC01506, PABIR1, TJP2, MAMDC2-AS1, TRPM3, ABHD17B, C9orf85, C9orf57, GDA, ENSG00000233933, ANXA1, LOC100420008, RFK, QNG1, RMI1, SLC28A3, AGTPBP1, LINC02893, DAPK1, CTSL, SEMA4D, BX470209.2, ENSG00000289123,
ROR2, SNORA84, MIR3651, OGN, ECM2, FGD3, ENSG00000200570, AL583839.1, FAM120A, FAM120AOS, ENSG00000289031, ENSG00000232063, YRDCP1, RNU6-669P, AL807757.2, AL161729.2, PTCH1, AL354861.3, LOC158434, HSD17B3-AS1, HABP4, NANS, COL15A1, ENSG00000270412, ALG2,
NR4A3, ERP44, INVS, MSANTD3, RNF20, PGAP4, ENSG00000242111, NIPSNAP3B, TMEM38B, PPIAP88, RPL36AP35, ACTL7A, C9orf152, TXN, RNU6-1039P, ENSG00000232896, PTBP3, ENSG00000230185, ENSG00000250068, SNX30, SNX30-DT, ZFP37, PRPF4, CDC26, RNF183,
HDHD3, ENSG00000227482, ORM1, ORM2, AKNA, ENSG00000271214, WHRN, ENSG00000230284, ASTN2, FBXW2, B3GALT9, CNTRL, GGTA1, DAB2IP, MIR4478, NDUFA8, MORN5, LHX6, RBM18, MRRF, PTGS1, OR1K1, KRT18P67, ZBTB6, ENSG00000286718,
DENND1A, LOC613206, NEK6, ENSG00000236643, ENSG00000232630, ENSG00000235332, MAPKAP1, ENSG00000279137, ZBTB43, FPGS, ENG, PIP5KL1, EEIG1, AL360268.2, AL360268.1, LCN2, BBLN, MIR199B, MIR3154, CERCAM, SPTAN1, LOC101929270, SET, LRRC8A, KYAT1,
PHYHD1, PTPA, AL353803.5, AL391056.2, LOC105376292, UBE2V1P4, TOR1B, TOR1A, FNBP1, AL136141.1, RPL19P15, EXOSC2, FIBCD1, FAM78A, ENSG00000289000, PRRT1B, AL160271.2, MED27, AK8, SPACA9, SURF4, SARDH, RNU6ATAC, BX649601.1, LINC02907,
PPP1R26-AS1, PPP1R26, UBAC1, TMEM250, CCDC187, C9orf163, MIR4673, AL592301.1, AGPAT2, SNHG7, SNORA17A, SNORA17B, ENSG00000281808, LCN15, ENSG00000213212, AL807752.5, CLIC3, MAN1B1, MAN1B1-DT, TMEM203, NDOR1, RNF224, TUBB4B, CIMIP2A, EHMT1,
ENSG00000255585, IL3RA, ENSG00000236017, CD99P1, MIR6089, LINC03112, ARSL, STS, PNPLA4, ENSG00000285679, MIR651, CLCN4, ENSG00000288817, RAB9A, GPM6B, MOSPD2, FANCB, ENSG00000288980, ASB11, ACE2, ACE2-DT, SYAP1, TXLNG, CHP1P3, RS1,
PDHA1, SH3KBP1, BCLAF3, MAP7D2, EIF1AX, RPS6KA3, LOC124900492, POLA1, ENSG00000231542, TSPAN7, AL592164.2, ATP6AP2, USP9X, ENSG00000233033, MAOB, EFHC2, DUSP21, ENSG00000231566, ZNF674-AS1, ZNF674, CHST7, RP2, JADE3, RGN, NDUFB11,
RBM10, USP11, RN7SL785P, ENSG00000232009, ENSG00000235636, ENSG00000188459, SSX5, LOC100420083, ENSG00000234391, SSX9P, ENSG00000220125, AC231533.1, ENSG00000279155, USP27X-DT, USP27X, SSX7, ENSG00000228354, FAM156A, TSPYL2, KANTR, AL591212.1, MAGED2, SPIN3, FAAH2, YIPF6,
ENSG00000289038, MIR676, AL158141.1, RNA5SP507, TEX11, GJB1, ITGB1BP2, PIN4, RPS4X, PHKA1, MIR374A, MIR545, NEXMIF, PBDC1, APOOL, CPXCR1, DIAPH2, TSPAN6, NOX1, TRMT2B, BTK, RPL36A, RPL36A-HNRNPH2, AL035427.1, SLC25A53,
SERPINA7, CLDN2, RIPPLY1, PRPS1, PAK3, PLS3, DANT2, SLC6A14, ZCCHC12, ENSG00000227864, STEEP1, NKRF, ENSG00000289864, SEPTIN6, ENSG00000279601, NKAP, ENSG00000282933, ENSG00000101883, FERP1, CHCHD2P1, ENSG00000237025, OCRL, OR5BH1P, IGSF1, LOC124905218,
RNU6-203P, PABIR3, MOSPD1, LINC02243, MMGT1, SLC9A6, RNU6-972P, LOC105373347, RNU6-382P, MTM1, CSAG1, ENSG00000260081, CCNQ, DUSP9, PLXNB3, SNORA70, RAB39B, RPS4Y1, AC006040.1, AC011297.1, ENSG00000114374, ENSG00000286009, NLGN4Y, TTTY14, EIF1AY,
TTTY10
